microRNA set: positive regulation of integrin activation (GO:0033625)
Species: Homo sapiens
Database: miEAA, GO Annotations indirect mature

microRNAs (128):
hsa-miR-1-3p, hsa-miR-100-5p, hsa-miR-101-3p, hsa-miR-103a-3p, hsa-miR-10b-5p, hsa-miR-124-3p, hsa-miR-1243, hsa-miR-1250-3p, hsa-miR-125a-5p, hsa-miR-1275, hsa-miR-128-3p, hsa-miR-1324, hsa-miR-133a-5p, hsa-miR-135a-5p, hsa-miR-138-5p, hsa-miR-139-5p, hsa-miR-153-5p, hsa-miR-155-5p, hsa-miR-181a-5p, hsa-miR-181b-5p, hsa-miR-181c-5p, hsa-miR-181d-5p, hsa-miR-183-3p, hsa-miR-1910-3p, hsa-miR-192-5p,
hsa-miR-19a-3p, hsa-miR-19b-3p, hsa-miR-200b-3p, hsa-miR-203a-3p, hsa-miR-205-5p, hsa-miR-208a-5p, hsa-miR-208b-5p, hsa-miR-21-5p, hsa-miR-215-5p, hsa-miR-216a-3p, hsa-miR-218-5p, hsa-miR-23b-3p, hsa-miR-2682-5p, hsa-miR-26b-5p, hsa-miR-27a-3p, hsa-miR-27b-3p, hsa-miR-28-5p, hsa-miR-30a-5p, hsa-miR-30b-5p, hsa-miR-30c-5p, hsa-miR-30d-5p, hsa-miR-30e-5p, hsa-miR-31-5p, hsa-miR-3166, hsa-miR-3180-5p,
hsa-miR-3191-3p, hsa-miR-335-5p, hsa-miR-33a-5p, hsa-miR-33b-5p, hsa-miR-34a-5p, hsa-miR-34b-5p, hsa-miR-3609, hsa-miR-3613-3p, hsa-miR-3654, hsa-miR-3681-3p, hsa-miR-369-3p, hsa-miR-374a-5p, hsa-miR-374b-5p, hsa-miR-378a-3p, hsa-miR-378b, hsa-miR-378c, hsa-miR-378d, hsa-miR-378e, hsa-miR-378f, hsa-miR-378h, hsa-miR-378i, hsa-miR-379-3p, hsa-miR-380-3p, hsa-miR-3923, hsa-miR-3978,
hsa-miR-411-3p, hsa-miR-422a, hsa-miR-4261, hsa-miR-4299, hsa-miR-4423-3p, hsa-miR-4447, hsa-miR-4452, hsa-miR-4472, hsa-miR-4495, hsa-miR-4496, hsa-miR-449c-5p, hsa-miR-4525, hsa-miR-454-5p, hsa-miR-4638-3p, hsa-miR-4659a-3p, hsa-miR-4659b-3p, hsa-miR-4665-5p, hsa-miR-4723-5p, hsa-miR-4728-3p, hsa-miR-494-3p, hsa-miR-5010-5p, hsa-miR-510-3p, hsa-miR-513a-5p, hsa-miR-518b, hsa-miR-518f-3p,
hsa-miR-520a-5p, hsa-miR-525-5p, hsa-miR-548ah-5p, hsa-miR-5692b, hsa-miR-5692c, hsa-miR-5696, hsa-miR-5698, hsa-miR-579-3p, hsa-miR-580-3p, hsa-miR-6131, hsa-miR-625-5p, hsa-miR-642b-5p, hsa-miR-651-3p, hsa-miR-6511a-5p, hsa-miR-664b-3p, hsa-miR-6808-5p, hsa-miR-6870-5p, hsa-miR-6875-3p, hsa-miR-6883-3p, hsa-miR-6893-5p, hsa-miR-7111-5p, hsa-miR-8062, hsa-miR-8084, hsa-miR-875-3p, hsa-miR-885-3p,
hsa-miR-9-5p, hsa-miR-92b-5p, hsa-miR-940
